Relations of Homo sapiens GPR89A in curated interaction databases, through Pathway Commons

GPR89A interacts with ADAM32 (IntAct/BioGRID) [PMID 28514442, 33961781]; ADGRE5 (IntAct/BioGRID) [PMID 28514442, 33961781]; ADGRG2 (BioGRID) [PMID 33961781]; AGPAT3 (IntAct/BioGRID) [PMID 28514442]; APEX1 (BioGRID) [PMID 28986522]; APLNR (BioGRID) [PMID 28514442]; AQP3 (BioGRID) [PMID 33961781]; ATP13A3 (BioGRID) [PMID 33961781]; ATP2A1 (BioGRID) [PMID 33961781, 34079125]; ATP2A3 (BioGRID) [PMID 33961781]; ATP2B2 (IntAct/BioGRID) [PMID 28514442, 33961781]; AVPR2 (BioGRID) [PMID 33961781]; B4GALT3 (BioGRID) [PMID 26186194, 28514442]; BSCL2 (BioGRID) [PMID 26186194, 33961781]; BTNL9 (BioGRID) [PMID 33961781]; C3AR1 (IntAct/BioGRID) [PMID 28514442, 33961781]; C5AR1 (BioGRID) [PMID 33961781]; CCR6 (BioGRID) [PMID 33961781]; CCRL2 (BioGRID) [PMID 26186194]; CDC42 (BioGRID) [PMID 31871319]; CHRNB4 (BioGRID) [PMID 33961781]; CKAP4 (BioGRID) [PMID 34079125]; CLEC2D (IntAct/BioGRID) [PMID 28514442, 33961781]; CLPP (BioGRID) [PMID 32628020]; CMKLR1 (BioGRID) [PMID 33961781].
GPR89A interacts with CMTM5 (BioGRID) [PMID 33961781]; CRELD1 (BioGRID) [PMID 33961781]; CXCR4 (BioGRID) [PMID 33961781]; DDX39A (BioGRID) [PMID 32393512]; DNAJC1 (BioGRID) [PMID 33957083]; DNAJC16 (BioGRID) [PMID 33957083]; DNAJC25 (BioGRID) [PMID 33957083]; EMD (BioGRID) [PMID 34079125]; ESR1 (BioGRID) [PMID 31527615]; ESR2 (BioGRID) [PMID 29509190]; FNDC4 (BioGRID) [PMID 26186194]; FPR1 (BioGRID) [PMID 33961781]; FPR2 (IntAct/BioGRID) [PMID 28514442, 33961781]; GABRE (BioGRID) [PMID 26186194, 28514442]; GCGR (BioGRID) [PMID 33961781]; GDPD5 (BioGRID) [PMID 28514442]; GPR12 (BioGRID) [PMID 33961781]; GPR17 (BioGRID) [PMID 33961781]; GPR182 (BioGRID) [PMID 33961781]; GPR21 (IntAct/BioGRID) [PMID 28514442, 33961781]; GPR52 (BioGRID) [PMID 26186194, 33961781]; GRIN1 (BioGRID) [PMID 33961781]; GRPR (IntAct/BioGRID) [PMID 28514442, 33961781]; HSD17B11 (BioGRID) [PMID 34079125]; HSD3B7 (BioGRID) [PMID 34079125].
GPR89A interacts with HTR2C (IntAct/BioGRID) [PMID 28514442, 33961781]; IPPK (IntAct/BioGRID) [PMID 28514442, 33961781]; KCNE1 (BioGRID) [PMID 33961781]; KIR2DL4 (BioGRID) [PMID 33961781]; LAMP2 (BioGRID) [PMID 34079125]; LAMP3 (BioGRID) [PMID 34079125]; LMNB1 (BioGRID) [PMID 34079125]; LPAR1 (IntAct/BioGRID) [PMID 26186194, 28514442, 33961781]; LPAR6 (BioGRID) [PMID 26186194]; MALL (BioGRID) [PMID 33961781]; MARCKS (BioGRID) [PMID 34079125]; MAS1 (BioGRID) [PMID 28514442]; NIPAL1 (BioGRID) [PMID 33961781]; NKAIN1 (BioGRID) [PMID 33961781]; NOLC1 (BioGRID) [PMID 30021884]; NR3C1 (BioGRID) [PMID 31182584]; NTSR1 (BioGRID) [PMID 33961781]; NUP155 (BioGRID) [PMID 34079125]; OPALIN (BioGRID) [PMID 33961781]; OTULINL (BioGRID) [PMID 31056421]; P2RY1 (BioGRID) [PMID 28514442]; P2RY12 (IntAct/BioGRID) [PMID 26186194, 28514442, 33961781]; P2RY6 (IntAct) [PMID 30833792]; PIGN (BioGRID) [PMID 33961781]; PIGS (BioGRID) [PMID 27173435].
GPR89A interacts with PLD3 (BioGRID) [PMID 35007762]; PLEKHA4 (BioGRID) [PMID 31091453]; POMK (BioGRID) [PMID 32707033]; PTPN1 (BioGRID) [PMID 32877691]; RAB5C (BioGRID) [PMID 34079125]; RAB7A (BioGRID) [PMID 34432599]; RABL3 (IntAct/BioGRID) [PMID 28514442, 33961781]; RETREG3 (BioGRID) [PMID 26186194]; RHOA (BioGRID) [PMID 31871319]; RHOC (BioGRID) [PMID 31871319]; RHOD (BioGRID) [PMID 31871319]; RHOG (BioGRID) [PMID 31871319]; RPN1 (BioGRID) [PMID 34079125]; RPN2 (BioGRID) [PMID 34079125]; SCN4A (BioGRID) [PMID 33961781]; SEC61B (BioGRID) [PMID 34079125]; SEC62 (BioGRID) [PMID 33961781]; SERINC1 (BioGRID) [PMID 28514442]; SERINC2 (BioGRID) [PMID 26186194]; SIDT2 (BioGRID) [PMID 33961781]; SLC11A2 (BioGRID) [PMID 33961781]; SLC15A3 (IntAct) [PMID 30833792]; SLC1A1 (BioGRID) [PMID 33961781]; SLC1A5 (IntAct/BioGRID) [PMID 28514442, 33961781]; SLC22A4 (BioGRID) [PMID 33961781].
GPR89A interacts with SLC22A9 (IntAct/BioGRID) [PMID 28514442, 33961781]; SLC24A3 (BioGRID) [PMID 33961781]; SLC39A4 (IntAct/BioGRID) [PMID 26186194, 28514442, 33961781]; SLC39A5 (IntAct/BioGRID) [PMID 28514442, 33961781]; SLC4A8 (BioGRID) [PMID 28514442]; SLC5A4 (BioGRID) [PMID 33961781]; SLC5A8 (IntAct/BioGRID) [PMID 28514442, 33961781]; SLC6A15 (IntAct/BioGRID) [PMID 28514442, 33961781]; SLC6A20 (BioGRID) [PMID 33961781]; SLC6A5 (IntAct/BioGRID) [PMID 28514442, 33961781]; SLC7A1 (IntAct/BioGRID) [PMID 28514442, 33961781]; SLC7A14 (BioGRID) [PMID 33961781]; SLC7A8 (BioGRID) [PMID 33961781]; SPPL2B (BioGRID) [PMID 33961781]; ST3GAL1 (BioGRID) [PMID 28514442]; ST7 (BioGRID) [PMID 29395067]; STRA6 (BioGRID) [PMID 33961781]; TACR1 (IntAct/BioGRID) [PMID 28514442, 33961781]; TACR3 (BioGRID) [PMID 33961781]; TCTN2 (IntAct/BioGRID) [PMID 26638075]; TCTN3 (IntAct/BioGRID) [PMID 26638075]; TGOLN2 (BioGRID) [PMID 35696571]; TMEM169 (BioGRID) [PMID 33961781]; TMEM17 (IntAct/BioGRID) [PMID 26638075]; TMEM216 (IntAct/BioGRID) [PMID 26638075].
GPR89A interacts with TMEM41B (BioGRID) [PMID 30352685]; TMEM59 (BioGRID) [PMID 33961781]; TMEM63A (BioGRID) [PMID 28514442]; TMEM63C (BioGRID) [PMID 33961781]; TRIM67 (BioGRID) [PMID 36215168]; TSPAN15 (BioGRID) [PMID 33961781]; TSPAN17 (IntAct/BioGRID) [PMID 26186194, 28514442, 33961781]; TSPAN31 (BioGRID) [PMID 33961781]; TSPAN5 (BioGRID) [PMID 26186194]; TTYH1 (BioGRID) [PMID 33961781]; TXNDC15 (BioGRID) [PMID 26186194, 28514442]; UNC93B1 (IntAct/BioGRID) [PMID 30833792]; UPK1A (IntAct/BioGRID) [PMID 28514442]; VAPA (IntAct/BioGRID) [PMID 26496610]; VIPR1 (IntAct/BioGRID) [PMID 28514442, 33961781]; VIPR2 (IntAct/BioGRID) [PMID 28514442, 33961781]; VIRMA (BioGRID) [PMID 29507755]; YIPF3 (IntAct/BioGRID) [PMID 28514442, 33961781].